# NLRP3 inflammasome complex

Organism: Canis lupus familiaris
Source: Gene Ontology annotations
Aspect: cellular component
Evidence codes: IBA biological aspect of ancestor; IEA electronic annotation; ISS sequence or structural similarity

An inflammasome complex that consists of three components, NLRP3 (NALP3), PYCARD and caspase-1. It is activated upon exposure to whole pathogens, as well as a number of structurally diverse pathogen- and danger-associated molecular patterns (PAMPs and DAMPs) and environmental irritants. Whole pathogens demonstrated to activate the NLRP3 inflammasome complex include the fungi Candida albicans and Saccharomyces cerevisiae, bacteria that produce pore-forming toxins, including Listeria monocytogenes and Staphylococcus aureus, and viruses such as Sendai virus, adenovirus, and influenza virus.

Genes annotated directly (3):
- CASP4 (caspase 4, apoptosis-related cysteine peptidase): part of, IEA; ISS; IBA
- NLRP1 (NLR family pyrin domain containing 1): part of, IBA
- DHX33 (DEAH-box helicase 33): part of, IEA

Genes annotated directly: part of, IBA; IEA (5):
GSDMD, CARD8, NLRP3, PYCARD, CASP12

Identifier: GO:0072559
Synonyms: NALP3 inflammasome complex
Parent terms: is a canonical inflammasome complex
